# RP11-3P22.2

Organism: Homo sapiens
Source: miEAA, NPInter mature

microRNAs (3):
hsa-miR-3184-3p hsa-miR-224-5p hsa-miR-370-3p
